GO term: copper ion export
Species: Xenopus tropicalis
Database: Gene Ontology annotations
Description: The directed movement of copper ions out of a cell or organelle.
Identifier: GO:0060003
Synonyms: copper export
Parent terms: is a copper ion transmembrane transport
Aspect: biological process
Evidence codes: IBA biological aspect of ancestor

Genes annotated directly (2):
- atp7b (ATPase, Cu++ transporting, beta polypeptide): involved in, IBA
- atp7a (ATPase copper transporting alpha): involved in, IBA
